Organism: Homo sapiens
Source: Enrichr library GeDiPNet 2023
Set type: genes associated with a disease
Resource: http://gedipnet.bicnirrh.res.in/

Genes (9):
ERCC2, KRT1, KRT10, GJB3, COL7A1, KRT10-AS1, GJB4, DSP, KRT2

Gene set: Hyperkeratosis, Epidermolytic
